congenital stationary night blindness 1D
Danio rerio, Alliance of Genome Resources disease annotations

A congenital stationary night blindness characterized by a Riggs type of electroretinogram (proportionally reduced a- and b-waves) that has material basis in homozygous or compound heterozygous mutation in the SLC24A1 gene on chromosome 15q22.

Identifier: DOID:0110868
Synonyms: congenital stationary night blindness 1D autosomal recessive; congenital stationary night blindness, type 1D; CSNB1D; SLC24A1-RELATED DISORDERS
Parent terms: is a congenital stationary night blindness; is a autosomal recessive disease
Evidence codes: IEA electronic annotation

Associated genes (1):
- slc24a1 (solute carrier family 24 member 1): implicated via orthology, IEA based on SLC24A1 (Hsa), Slc24a1 (Mmu)
